microRNA set: CCUGGGU
Species: Homo sapiens
Database: miEAA, miRBase Seed family mature

microRNAs (1):
hsa-miR-6742-3p
